Transcription factor: Six2 (sine oculis-related homeobox 2) (part 1 of 4)
Species: Mus musculus
Database: UniBind robust binding sites
Method: ChIP-seq peaks with a well-placed motif match, within 1000 bases of a transcription start site; from most of the collection's experiments

Genes with a site, most supported first (9639):
Sulf1, Gm5523, Jph1, ENSMUSG00000102093, Gm28415, Neurl3, Gm16152, Tbc1d8, Gm28320, Pard3b, Plekhm3, ENSMUSG00000090042, ENSMUSG00000093843, Igfbp2, Igfbp5, Stk11ip, Gm37447, Hes6, Tmem37, Myog, Elf3, Tmem9, Kif14, Hmcn1, ENSMUSG00000096851,
Sec16b, ENSMUSG00000103383, Atf6, ENSMUSG00000053925, Mpz, Sdhc, Slc30a10, Gm2061, Vash2, Nhsl1, Slc2a12, Arhgap18, Ncoa7, Gm16364, ENSMUSG00000090708, Popdc1, Micu1, Spock2, Lrrc20, D830039M14Rik, Gm47595, Col13a1, Jmjd1c, ENSMUSG00000112793, Ank3,
Mrln, Col18a1, Gipc3, Sirt6, Ankrd24, Nuak1, Gm47962, Btg1, Dcn, Rassf9, Gm29674, Gm36208, Slc16a7, Mars1, ENSMUSG00000098057, Pmel, Gm12022, Rel, Ppp4r3b, ENSMUSG00000086725, Sptbn1, ENSMUSG00000073052, Gm12127, Gm12199, Zfp354c,
Ube2b, Zkscan17, 4933439C10Rik, Rai1, Mfap4, Trpv2, Abr, Rab34, Cltc, Tob1, Wfikkn2, Hoxb5os, Rara, Meox1, ENSMUSG00000088259, Smim5, Septin9, Tha1, Cyth1, Sectm1b, Zfp750, 2900045O20Rik, Gm31938, Gm6682, Mycn,
Meox2, Etv1, Brms1l, ENSMUSG00000084660, Cdkl1, ENSMUSG00000020992, Sav1, ENSMUSG00000113878, ENSMUSG00000114028, Six4, Fntb, Gm24070, Actn1, Gm47766, Ccdc177, Zfp410, Gm47484, Gm46369, Zc2hc1c, Tgfb3, Gm48008, Fbln5, Gm16084, Gm266, Dync2i1,
ENSMUSG00000086265, ENSMUSG00000053499, AW209491, Gli3, ENSMUSG00000104750, 1110046J04Rik, Tmem170b, Adtrp, Gm15813, Mylip, Spin1, Pdlim7, Gm47269, Cdk20, ENSMUSG00000113696, Zfp759, Adcy2, Cast, Rhobtb3, Arhgef28, Erbin, Il31ra, Gpx8, Nnt, ENSMUSG00000116207,
Gm47743, ENSMUSG00000114548, Nid2, Gm48283, Nudt13, Ogdhl, 3425401B19Rik, Gm28651, Cdhr1, Gm15221, Rubie, Gm48940, Gm49256, Abhd4, Mmp14, Efs, Ap1g2, 2410022M11Rik, Zmym2, Tnfrsf19, Sgcg, Adam2, Trim35, 1700001G11Rik, Kctd9,
Cdca2, Stc1, ENSMUSG00000114833, Sorbs3, Gm49417, Lpar6, Tsc22d1, Klf12, ENSMUSG00000088749, Trio, Azin1, Gm49077, Trps1, Mir1907, ENSMUSG00000115332, Triobp, Gcat, Josd1, Rpl3, ENSMUSG00000105167, Gm24204, Tef, ENSMUSG00000093261, Tns2, Nfe2,
Dnaja3, Mettl22, Masp1, Rtp4, Gm45338, A230028O05Rik, Cep19, Gm49653, 4932412D23Rik, Nectin3, Pcnp, Robo2, Gm49568, Gm49714, ENSMUSG00000116582, Gm49725, Scaf8, Gm21926, Rgmb, Cldn9, Rab11fip3, Gm26885, Gm36199, Pim1, Rcan2,
Mad2l1bp, Rrp36, Mtcl1, Gm49937, Lrrc30, Gm49910, Six2, Fbxo11, 4933400B14Rik, Svil, Kif5b, ENSMUSG00000117519, Mkx, ENSMUSG00000117356, Gm50055, Riok3, Osbpl1a, 8430422H06Rik, Asxl3, ENSMUSG00000118358, Gm50397, Fbn2, Minar2, Ndst1, Gm22210,
ENSMUSG00000118163, Oacyl, Rab27b, ENSMUSG00000088144, Smad7, Gm20544, Gm10532, Ctif, A330094K24Rik, Setbp1, Mbp, 4930445N18Rik, ENSMUSG00000100430, Tshz1, Actn3, Slc29a2, Mus81, Pygm, Gm50346, Gm3443, ENSMUSG00000100075, A930007I19Rik, Minpp1, Gm54639, Gm8717,
Blnk, Wbp1l, Gm50285, Grk5, ENSMUSG00000086018, Usp6nl, Plxdc2, Gm13330, ENSMUSG00000081139, Egfl7, Surf6, Ptpa, ENSMUSG00000085491, Dab2ip, Gpd2, ENSMUSG00000054181, Galnt5, Grb14, Scn1a, Gm13629, Myo3b, Zfp385b, Calcrl, Ptprj, Large2,
Mapk8ip1, Cd82, Rag2, Pamr1, Arl14ep, Lgr4, Fmn1, ENSMUSG00000085448, 3110099E03Rik, Ehd4, Ckmt1, Ctdspl2, Mageb3, Spg11, Bloc1s6, Bloc1s6os, Sema6d, Cops2, Galk2, Blvra, Pank2, Flrt3, Gm11673, Polr3f, Dzank1,
Gm14092, 6820408C15Rik, Zcchc3, Defb25, Pkig, Wfdc2, Cdh22, Uckl1os, Spry1, Gm42922, Gm5103, 5031434O11Rik, Gm38200, Gm42608, Pfn2, ENSMUSG00000088570, Mindy4b-ps, Gm8625, Trim2, Fbxw7, Glt28d2, Gm37240, ENSMUSG00000106508, S100a1, S100a13,
S100a11, Tuft1, Gm15264, Pi4kb, Mtmr11, H4c14, Gm38227, Pde4dip, ENSMUSG00000054379, Lrig2, ENSMUSG00000105659, Sypl2, ENSMUSG00000105961, Alpk1, Cfi, Mir1895, ENSMUSG00000097911, Trmt10a, Mttp, Gbp7, Gm11827, ENSMUSG00000086071, ENSMUSG00000086017, Bach2os, ENSMUSG00000084119,
Akirin2, B4galt1, Myorg, Gm12438, Rgs3, Tnc, Tlr4, Focad, Gm12602, Gm12746, Elavl4, Dmap1, Artn, Nfyc, Cap1, 4933407E24Rik, 2610028E06Rik, Phactr4, Trim63, Pafah2, Ldlrap1, Espn, Mmp23, Sema3c, Lrrc17,
Cad, Cpz, Mrfap1, Gm20052, Gm42524, C1qtnf7, ENSMUSG00000105519, Clrn2, C130083M11Rik, Rbm47, Gm26725, Slain2, Pdgfra, Gm42803, Gm43594, Sdad1, Shroom3, Sowahb, Arhgap24, ENSMUSG00000095052, 4930401G09Rik, Gm13832, Prkab1, Vsig10, ENSMUSG00000072688,
Rhof, Gm38102, Clip1, Gm42651, Rimbp2, ENSMUSG00000092402, Col26a1, Zscan21, Aimp2, ENSMUSG00000079109, Ocm, Gm15409, ENSMUSG00000108207, Gm42791, 5930430L01Rik, Ccdc136, Mir96, Mir183, Lncpint, 2210408F21Rik, Gm38294, Gm44282, Malsu1, Osbpl3, ENSMUSG00000085412,
Hoxa11, ENSMUSG00000086427, ENSMUSG00000098435, ENSMUSG00000098717, ENSMUSG00000098969, Creb5, Wbp1, Gm44287, Dysf, 1600020E01Rik, Gkn3, Gm20696, Eif4e3, ENSMUSG00000084157, Itpr1, Gm44193, 6820426E19Rik, Gnb3, Gapdh, Fgf6, Tex52, Gm44596, Etv6, Mgp, Ldhb,
Rdh13, Dnaaf3, Zfp61, Zfp780b, Fbxo27, Ppp1r14a, Pepd, Fcgrt, Hsd17b14, Grwd1, ENSMUSG00000110020, Gtf2h1, Hps5, Ldha, Klf13, Gm39027, ENSMUSG00000086628, Rgma, Anpep, Gm39043, ENSMUSG00000109037, Gab2, Gdpd5, Rab6a, Mrpl48,
Art5, Lmo1, Tmem41b, Galnt18, Rassf10, Calca, Spns1, Rabep2, Ctf1, ENSMUSG00000110026, Gm38321, ENSMUSG00000109432, Gm45580, ENSMUSG00000110351, Chrna6, Rnf122, Gsr, Fgf20, ENSMUSG00000110264, Tenm3, Gm45285, Gm10637, Gm45427, 1600027J07Rik, Agrp,
Gm5914, Mtss2, Cog4, Sf3b3, Gm16118, Gan, Gm26759, ENSMUSG00000110498, Mir5618, ENSMUSG00000111198, Izumo1r, Gm47785, Pknox2, Gm48717, Nrgn, Gramd1b, Mir100hg, ENSMUSG00000111726, Mcam, ENSMUSG00000097617, ENSMUSG00000060380, Mpzl3, Gm48840, Bud13, ENSMUSG00000094893,
2310030G06Rik, Rdx, Edc3, Arid3b, Stra6, Smad6, Cilp, C2cd4a, Ibtk, ENSMUSG00000103715, Zfp949, Gm29139, Mir7656, Tfdp2, Spsb4, ENSMUSG00000101452, Amotl2, Mst1r, Trim71, Clcn5, Bcor, Gm7190, Fam90a1b, Apoo, Mid2,
Lhfpl1, Cops5, Cspp1, Eloc, D030040B21Rik, ENSMUSG00000100398, Sema4c, ENSMUSG00000087589, Vwa3b, Nck2, Gm37536, Aox1, Aox2, Gm37737, Nrp2, Abca12, ENSMUSG00000094050, ENSMUSG00000099877, Gmppa, Chrnd, ENSMUSG00000099848, St8sia4, Gm37140, ENSMUSG00000100457, Clasp1,
Il10, Ikbke, Lgr6, Niban1, Gm38009, Gm29441, Gm20743, Gm20711, Atp1a2, Psen2, H3f3a, H3f3aos, Nek2, Gm38037, Irf6, Lats1, Ust, Gm29323, L3mbtl3, Wasf1, Cdc40, Cd24a, Ascc3, Gm36595, Macroh2a2,
Gm47574, Cabcoco1, Rhobtb1, A930033H14Rik, Eef2, Txnrd1, Eid3, 1700113H08Rik, Mybpc1, Elk3, Gm47708, E2f7, Ctdsp2, Rbms2, Drg1, Ogdh, Slc1a4, Rps27a, Clhc1, Psme4, Ubtd2, Gm12204, Skp1, Gm12207, Hint1,
Gm12258, ENSMUSG00000085551, Tom1l2, Drc3, Polr2a, Evi2b, ENSMUSG00000064856, Ppp1r9b, Tcap, ENSMUSG00000065820, Gjc1, Tlk2, Prkar1a, Abca8b, Sec14l1, Fscn2, Gm48605, Gm48227, Sox11, Sec23a, Actr10, Dact1, Hif1a, Gm30025, ENSMUSG00000113881,
ENSMUSG00000113052, Gm17111, Tedc1, Sp4, C230035I16Rik, Btn2a2, Mboat1, Rreb1, Gm5083, Arsk, Skic3, ENSMUSG00000114401, Rasa1, Atg10, Acot12, 4833422C13Rik, ENSMUSG00000092116, Cdk7, Mast4, Pde4d, Isl1, Synpr, Nek10, Dnajc9, Zmiz1,
Gm47920, Gm35217, Lrtm1, Sh3bp5, Gm49081, Gm49123, Gm49096, Lrp10, ENSMUSG00000115767, Acin1, Rp1l1, Gm47010, Gm36107, Ghr, Nipbl, Npr3, ENSMUSG00000103130, Dnah5, Atad2, Fbxo32, Gm15943, ENSMUSG00000116498, Gm18685, Gm17546, 4833422M21Rik,
Slc38a4, ENSMUSG00000090500, Aaas, Gm36246, Gm10830, ENSMUSG00000101356, Tfap4, Spidr, 2610318N02Rik, Mir130b, Mir301b, Tmem191, Map3k13, 1300002E11Rik, Gm49607, ENSMUSG00000084439, ENSMUSG00000084444, Wdr5b, Gm37946, St3gal6, Usp16, Hunk, A230009B12Rik, Agpat4, Tsr3,
Gnptg, ENSMUSG00000118157, Zfp563, Pla2g7, Clic5, Nfkbie, Polh, Xpo5, Gm31143, Ticam1, Uhrf1, Tgif1, Gm41611, Myl12b, ENSMUSG00000117422, Rnf125, Iws1, Reep5, Gm50145, Snora74a, ENSMUSG00000104863, Sting1, Gm38182, Dtwd2, Gm16283,
Megf10, Slc26a2, Ablim3, Lman1, Mir6356, Syvn1, Tm7sf2, Ppp1r14b, Mrpl16, Patl1, Apba1, Atad1, Golga7b, Sema4g, Pdzd7, Poll, Dpcd, ENSMUSG00000092966, Itprip, Mxi1, Smndc1, Prdx3, ENSMUSG00000087485, ENSMUSG00000103542, Acbd5,
Bmyc, Sardh, Abl1, Slc25a25, Ak1, Fpgs, Lmx1b, ENSMUSG00000052951, Glo1-ps, Gm13446, Mmadhc, Gm13483, Cacnb4, Rbms1, Fign, ENSMUSG00000088302, Itgav, Slc43a1, Mir7221, Hsd17b12, Hipk3, Them7, BB218582, Ano3, Vps18,
Frmd5, ENSMUSG00000092719, Cpxm1, Ptpra, Pygb, Rem1, Gm25569, Gm14291, Rtf2, LOC118568483, ENSMUSG00000061897, Hey1, Ca13, Nlgn1, Gm37834, Gm12564, 4930577N17Rik, Gm10728, Clrn1, Mir8120, Ntrk1, Pmf1, Atp1a1, Trim33, St7l,
Capza1, Slc16a4, Gm12524, Taf13, Aknad1, Tlcd4, Gm36520, Lef1, Lef1os1, Bmpr1b, Col24a1, Adgrl2, Erich3, Pnrc1, Ubap1, Erp44, Invs, Gm5860, Gm11264, Frem1, Plpp3, Gm12850, Cc2d1b, Gm12743, Gm12829,
Lrrc41, Uqcrh, Rad54l, Nkain1, Arid1a, Dhdds, Gm13052, Kcnab2, Nphp4, Pank4, Cdk11b, Gm16023, Steap1, Prkag2, Dpp6, Gm43456, ENSMUSG00000104635, Ube2k, Gm43499, Bmp2k, Gm9484, Hvcn1, Gm43413, Kntc1, Rsrc2,
Zfp11, Sbds, Tyw1, Mir7228, Tmem270, Lrwd1, Alkbh4, Gpr146, Radil, Eif2ak1, Slc25a13, Mios, Ptn, Ssbp1, Gm22939, Cntnap2, Gm5111, Gm45021, Hoxa4, Hoxa6, Hoxa7, Lancl2, 0610030E20Rik, Tcf7l1, ENSMUSG00000107440,
Gm28720, Gm43936, Rbsn, ENSMUSG00000097462, Gm10234, Foxp1, Gm18422, ENSMUSG00000108074, Brpf1, Slc6a13, A2ml1, Gm17089, Abcc9, Zfp580, Selenow, Pinlyp, Xrcc1, Cic, Sertad3, Zfp607b, Syne4, Rps11, Hrc, Trpm4, Gas2,
Selenos, Gm45081, Ttc23, Gm21057, 2900076A07Rik, Gm44531, Emsy, Plekhb1, Arhgef17, Wee1, Pik3c2a, ENSMUSG00000108461, Umod, Abca15, Srcap, Sec23ip, Gm44672, Gm45671, ENSMUSG00000109056, Gm45076, Tcim, Dusp4, Dlc1, Pdgfrl, Pdlim3,
Gm45360, Gm45483, Ap1m1, Tmem38a, Smim7, Arhgap10, ENSMUSG00000097882, Gypa, Gipc1, Mri1, Tox3, ENSMUSG00000099465, Gm15655, 1700016A09Rik, Gm28324, Ankrd11, 2810013P06Rik, Gm31718, Cwf19l2, Mmp27, Amotl1, 4930540M03Rik, Ppan, Fdx2, Gm49373,
Dnm2, Kcnj1, Gm25630, ENSMUSG00000111511, Usp2, ENSMUSG00000111415, ENSMUSG00000110997, Zpr1, Gm47198, Htr3a, Zc3h12c, Exph5, Tspan3, ENSMUSG00000095892, Bmp5, Fbxo9, Col12a1, Tpbg, Rbp1, Manf, ENSMUSG00000090207, Sema3b, Gm7628, Vill, Oxsr1,
Slc25a38, Ano10, Ccdc22, Gm36995, Tbl1x, Yipf6, Mir361, Nxt2, Rb1cc1, ENSMUSG00000090031, Arfgef1, Slco5a1, Gm36947, Phf3, Ptp4a1, Dst, Gm38157, Inpp4a, Aff3, ENSMUSG00000103531, 9330175M20Rik, Myo1b, Fzd7, Crygf, Spag16,
Dnajb2, Gm37738, Chrng, Atg16l1, Gm28382, Phlpp1, Gm20753, Kdsr, Nckap5, Gm37109, Cdk18, Gm29629, Gm38140, Lmod1, Cfhr2, Pla2g4a, Rbm3-ps, Dcaf6, ENSMUSG00000102363, Cfap126, B4galt3, Pigm, Igsf9, ENSMUSG00000101746, Gm24919,
Cdc42bpa, Mtarc1, Gm37491, Spata17, Gpatch2, Gm47843, Enpp3, Traf3ip2, Slc16a10, Gm18671, Mtres1, ENSMUSG00000111377, Ctnna3, Reep3, ENSMUSG00000111941, Bicc1, Gnaz, Tmem259, ENSMUSG00000095615, Stk11, Mob3a, Izumo4, ENSMUSG00000085779, Pip5k1c, 4930555G07Rik,
Gm30073, Poc1b, Gm35696, D930020B18Rik, Gm47862, Pip4k2c, Gm23819, 4921536K21Rik, Dusp18, Gm25142, Ccdc117, Polm, Hus1, Vwc2, Fbxo48, Eldr, 8430419K02Rik, Lgalsl, Gm12065, Vrk2, ENSMUSG00000068314, Rtn4, Mgat1, Sqstm1, Anxa6,
Rnf187, Pemt, Top3a, Smcr8, Slc2a4, Gabarap, Psmb6, Mink1, Serpinf1, Gm12336, Dbil5, Gemin4, Phf12, Dusp14, ENSMUSG00000096205, Gm15893, Hlf, Nme1, Nme1-nme2, Hoxb5, Cwc25, Etv4, Grn, Mettl2, Gm11640,
Map3k3, Cd79b, Helz, Cacng1, Axin2, Arsg, Slc16a6, Fdxr, Tmem94, Cbx2, Cep131, Gm11770, Faap100, Npb, Dnmt3a, Gm36495, ENSMUSG00000057160, Tpo, ENSMUSG00000112171, Atxn7l1, Gm15901, 9330151L19Rik, Gm49383, Pole2, Gm47545,
Gm3086, Sgpp1, ENSMUSG00000044062, Plekhd1, ENSMUSG00000102249, Dpf3, Dlst, Fos, Adck1, Gm5655, Ccdc85c, Yy1, Gm34220, Dio3, Dio3os, Actn2, Zscan26, Gm48356, H3c6, H2bc4, ENSMUSG00000085603, Mrs2, Cdyl, Gm47732, ENSMUSG00000114665,
Gcnt2, Gm5082, Hivep1, ENSMUSG00000078915, Gm36346, Nfil3, Simc1, Faf2, Grk6, Gm34354, ENSMUSG00000076246, Zfp935, ENSMUSG00000110393, Ndufs6, Mrpl36, Gm8227, Homer1, Sv2c, ENSMUSG00000114348, Gm54655, Trappc13, Trim23, Shld3, Plk2, Gm17509,
Chchd1, ENSMUSG00000097577, Gm26660, Slmap, Arhgef3, Vstm4, Txndc16, Gpr137c, Naa30, Rnase4, Ang, Sall2, Il25, Dcaf11, ENSMUSG00000053588, Rcbtb1, Spata13, Spryd7, ENSMUSG00000057913, Ccar2, Gm4240, Gm48969, Gm49003, ENSMUSG00000097927, Gm6254,
Rimoc1, Gm2093, Rpl37, Prlr, ENSMUSG00000115261, Ankrd33b, Gm49300, Gm15941, Angpt1, ENSMUSG00000097805, Zhx2, Derl1, ENSMUSG00000093387, Vps28, Tmem184b, Rtl6, Ribc2, Smc1b, Zbed4, Tubgcp6, Plxnb2, Gm49173, Tmem106c, 1700120C14Rik, Krt75,
Grin2a, Ciita, Mpv17l, Pdxdc1, Marf1, Snai2, Ube2v2, Crkl, P2rx6, Lrrc74b, Klhl24, Parl, Alg3, Eef1akmt4, Eef1ece2, Clcn2, Vps8, Tra2b, Bcl6, Gm37419, Ccdc50, ENSMUSG00000116581, ENSMUSG00000116793, B4galt4, Cep97,
ENSMUSG00000102101, Gm45029, Gm21816, Gm24891, ENSMUSG00000116651, Runx1, Erg, ENSMUSG00000101133, Synj2, Pde10a, Wtap, Chd1, Lnpep, Zfp40, Gm53023, Amdhd2, Tbc1d24, Traf7, Snord60, Rab26os, Gm50316, Nudt3, Def6, Rsph1, Pknox1,
ENSMUSG00000093323, Brd2, Gm50336, Pbx2, Apom, Gm35692, Mrps18a, Ppp2r5d, Rpl7l1, Ptprs, Man2a1, Txndc2, ENSMUSG00000073374, Memo1, Fez2, Vit, Dhx57, Eml4, Dync2li1, Gm49969, Six3os1, ENSMUSG00000099332, Ttc7, 4833418N02Rik, Ston1,
Fzd8, Npc1, 4933424G05Rik, Zfp35, Ino80c, Wdr36, Nrep, Gm10549, Dnajc18, Nrg2, Sema6a, 9330117O12Rik, Prrc1, Dctn4, Rps14, ENSMUSG00000093026, Mir378a, Nars1, Gm50115, Gm50215, Zfp516, Gm50416, Zdhhc24, Kat5, Neat1,
Frmd8, Plcb3, Cox8a, Mpeg1, Insl6, Dkk1, Prkg1, Ifit1, Ifit1bl2, Btaf1, Myof, Ffar4, Sorbs1, Lzts2, Gbf1, Gm19557, Slk, Fam107b, Prpf18, Itih2, Gm13362, Nrarp, Qsox2, Ralgds, Ddx31,
Gtf3c4, Coq4, Trub2, Odf2, Angptl2, ENSMUSG00000085463, Stom, ENSMUSG00000085201, Zeb2, Zeb2os, ENSMUSG00000098566, Lypd6, Pkp4, Bbs5, ENSMUSG00000052371, Ift70a1, Pde1a, Ube2l6, Or4c35, Iftap, Ldlrad3, Caprin1, Rcn1, Bdnf, Slc12a6,
Arhgap11a, ENSMUSG00000103562, ENSMUSG00000099470, Gpr176, Bmf, Rpap1, Mapda, Lcmt2, Slc30a4, Fgf7, Ttl, ENSMUSG00000087151, Gm24451, Snord110, Mavs, Mkks, Slx4ip, Gm56450, H13, Asxl1, 2500004C02Rik, ENSMUSG00000082283, Bpifb5, Cnbd2, Scand1,
Aar2, Myl9, Jph2, A730032A03Rik, Wfdc5, Gm28163, Zfp217, Pmepa1, Pmepa1os, Rpl22l1, ENSMUSG00000103827, Mecom, ENSMUSG00000085702, Jade1, Pabpc4l, Gfm1, ENSMUSG00000102677, Gm35584, Bche, Cks1b, Shc1, Il6ra, Gm42809, Sprr2k, Ivl,
Lce6a, Pip5k1a, Prkab2, Gm43848, Cimap3, ENSMUSG00000106093, Gstm1, Stxbp3, Slc35a3, Dnttip2, Ap1ar, Gm43653, ENSMUSG00000074237, Enpep, Gm42663, Gm42837, Gm43116, Lmo4, Spata1, Gng5, Gm43572, Dnajb4, Usp33, Cryz, Tyw3,
Gm11833, Gem, Mmp16, Gm11916, Ankrd6, Bag1, Chmp5, Nfx1, Ptpn3, Svep1, Gm11485, Lurap1l, Nfib, Adamtsl1, Haus6, Alg6, Yipf1, Zfyve9, Rnf220, Ccdc24, St3gal3, Rhbdl2, Tmem35b, Serinc2, Mecr,
Ahdc1, Sfn, Srrm1, Rcc2, ENSMUSG00000048406, Dhrs3, Ctnnbip1, Ssu72, Gm16008, Gm43112, Gm43852, ENSMUSG00000097271, Cc2d2a, Gm43507, Gm43320, Pi4k2b, Smim20, Klf3, Chrna9, Gm15985, ENSMUSG00000107061, ENSMUSG00000085858, Rest, Gm43515, Btc,
Septin11, Gm43173, Fras1, Lin54, Mrps18c, Helq, Gm43511, Gm42934, 1700028D13Rik, Srsf9, ENSMUSG00000082365, Drc10, Tpcn1, Kdm2b, AI480526, Kmt5a, Atp6v0a2, Dnah10, ENSMUSG00000106082, Ncor2, Mmp17, Gtf2ird1, Gm42882, Plod3, Znhit1,
Mepce, Ints1, Tnrc18, Slc7a1, Bet1, Cped1, Tmem209, Ssmem1, Cyren, Trim24, Agk, Tcaf2, Zfp398, Zfp775, Snx10, ENSMUSG00000108060, Chn2, Scrn1, Avl9, Fkbp9, Igkv6-32, Igkv6-17, Rnf103, Vamp8, Spr-ps1,
Sec61a1, Gm43935, Or13a1, Hnrnpf, Fbxl14, Ing4, Gm44597, Fgf23, Tigar, ENSMUSG00000105415, Mansc4, Gm22578, Leng1, Gm15929, Zfp28, Bbc3, Fbxo46, Plaur, Arhgef1, Cnfn, Gm44924, Akt2, Samd4b, Hnrnpl, Yif1b,
Gm44632, Zfp27, Mir7668, Kctd15, Gm44882, Pop4, Gm28453, Zfp719, Emc10, Garin5a, Ptov1, Slc6a16, Sphk2, Rpl18, Nomo1, Zdhhc13, Synm, A730056A06Rik, Gm44734, Nox4, Gm45159, Gm45161, Ankrd42, Gm37008, Ddias,
Prcp, Dnhd1, Psma1, Gm34225, Nucb2, Syt17, Crym, Atxn2l, Cd2bp2, Sephs2, Zfp764, 1700008J07Rik, Wdr11, Gm44778, Nsmce4a, Gm45280, Ifitm2, Gm45717, Ifitm1, Lrrc56, Cdkn1c, Zfp358, Gm2448, Gm45073, Cul4a,
Pcid2, Mcph1, ENSMUSG00000109793, ENSMUSG00000110110, ENSMUSG00000077755, Rwdd4a, Trappc11, Fbxo8, Cep44, 4930512H18Rik, Zfp930, Armc6, Sugp2, Kxd1, Jak3, Mmaa, ENSMUSG00000097174, Gm26887, Fbxw9, A230103J11Rik, ENSMUSG00000106513, Gm2694, Cbln1os, Bbs2, Atp6v0d1,
ENSMUSG00000104168, Nutf2, ENSMUSG00000110586, Chtf8, Nfat5, Phlpp2, Gm17344, Cmc2, Cenpn, Sdr42e1, Gse1, Zcchc14, Gm27030, ENSMUSG00000097812, Tcf25, Sprtn, Exoc8, Alkbh8, Dync2h1, Smco4, Gm48796, Tirap, Vwa5a, Gm16096, Bcl9l,
Fxyd6, ENSMUSG00000111669, Drd2, Gm47828, Peak1, Gm47176, Bbs4, Hexa, Thsd4, Rab11a, Ints14, Mns1, Nedd4, ENSMUSG00000109032, Gm38254, Gclc, Cilk1, Gm47430, Slc17a5, Phip, Gm2109, Snap91, Xrn1, ENSMUSG00000097777, Gm28979,
Ephb1, Plxnb1, D730003K21Rik, Eif1b, D830035M03Rik, ENSMUSG00000110751, Wdr44, Nkap, Cul4b, Rap2c, Pabir2, ENSMUSG00000015290, Slc10a3, Eda2r, ENSMUSG00000081004, Tspan6, Gla, Hnrnph2, Morf4l2, Pwwp3b, Kdm5c, Gm15202, Pcmtd1, Gm38319, Eya1,
Terf1, ENSMUSG00000102766, B3gat2, Lmbrd1, Gm53035, Gm24901, Gm38336, Gm37335, ENSMUSG00000097083, ENSMUSG00000091937, 1700066B17Rik, Il1r1, Ercc5, Satb2, Bzw1, Cflar, Ccnyl1, 2810408I11Rik, Gm24788, Vwc2l, Gm4319, ENSMUSG00000094655, ENSMUSG00000093956, Rpl37a, Gm29186,
Zfp142, Bcs1l, Ankzf1, Atg9a, Speg, 4933407L21Rik, Gm38010, Agap1, Espnl, Gm17090, ENSMUSG00000101995, Dsel, Dpp10, Dyrk3, Gm28914, Gm37954, Nucks1, Elk4, Kiss1, Timm17a, Igfn1, Gm37080, Ncf2, Rgs8, Glul,
Lhx4, Tnr, Cenpl, Dars2, 2810442N19Rik, Mettl13, Prrc2c, ENSMUSG00000105249, Gm37232, Hsd17b7, 3110045C21Rik, Tomm40l, Adamts4, Dcaf8, Fh1, Opn3, Chml, Sccpdh, Ahctf1, ENSMUSG00000073486, Gm31728, Parp1, Degs1, ENSMUSG00000102234, Gm34882,
Prox1, Prox1os, Flvcr1, ENSMUSG00000095504, Gm30674, Plekhg1, Akap12, Cnksr3, Gm30906, 4930598N05Rik, Phactr2, Hivep2, Gm24343, Gm48844, Gm37299, Gm18942, Tnfaip3, Pde7b, Gm5420, Slc18b1, Taar2, Gm53002, Med23, Fyn, Rev3l,
Traf3ip2os1, Amd1, Zbtb24, Ccdc162, Foxo3, ENSMUSG00000111171, Gm20597, Asf1a, Fam184a, Msl3l2, Gja1, Lims1, Sgpl1, Gm5424, Mypn, Bcr, Agpat3, ENSMUSG00000112641, Rrp1, Hacl2, Misp, Abca7, Polr2e, Gpx4, Tcf3,
Abhd17a, Gm29093, Ap3d1, Dapk3, ENSMUSG00000053603, Apba3, Hmg20b, Glt8d2, Gm47244, ENSMUSG00000111487, Mterf2, Hsp90b1, Ttc41, ENSMUSG00000092686, Gm48752, Gm47591, ENSMUSG00000111470, Snrpf, 4933408J17Rik, 5730420D15Rik, Rlig1, Nav3, Csrp2, Phlda1, Gm28592,
Tbc1d15, Cnot2, Gm31593, ENSMUSG00000112796, Nup107, Cand1, Grip1os1, Gm38289, Msrb3, ENSMUSG00000086522, Usp15, ENSMUSG00000099088, Gm22958, Tsfm, ENSMUSG00000040195, Prim1, Myl6, Myl6b, Zc3h10, Rps26, Rnf185, 8430429K09Rik, Slc35e4, Xbp1, Urgcp,
Ube2d-ps, Tmed4, Upp1, Sertad2, Ugp2, Gm12043, Eml6, Asb3, Erlec1, Stc2, Hbq1b, Gm12111, ENSMUSG00000064577, Gm26070, Sox30, Sgcd, Rack1, Irgm1, Or2y11, Gfpt2, Mapk9, Gm12200, Zfp354b, Hnrnpab, Hspa4,
ENSMUSG00000049427, Kif3a, A430108G06Rik, Gm12223, Cdc42se2, Lyrm7, Slc36a1, Sh3bp5l, Zfp672, Snap47, Jmjd4, Kcnj12, Specc1, Cenpv, Lrrc75a, Mmgt2, Fbxw10, Aurkb, Rnf227, Wrap53, Eif5a, Vmo1, Tekt1, ENSMUSG00000089224, Inpp5k,
Gm12341, Myo18a, Spag5, Zfp207, ENSMUSG00000111713, Pex12, Gm26439, ENSMUSG00000098641, ENSMUSG00000104896, ENSMUSG00000098925, ENSMUSG00000105115, Gm11494, Spag9, Kat7, Gm11520, ENSMUSG00000085578, 4833417C18Rik, Ube2z, Prr15l, Grb7, Eif1, Fkbp10, P3h4, Cnp, Retreg3,
Tubg1, 4930417O22Rik, Mpp2, Fzd2, ENSMUSG00000086283, Ccdc43, Hexim1, Gosr2, C130046K22Rik, Taco1, ENSMUSG00000085255, Smarcd2, Snord104, Gm22711, ENSMUSG00000105884, Smurf2, ENSMUSG00000099125, 1810010H24Rik, Amz2, Sdk2, Mif4gd, Foxj1, Rnf157, Mfsd11, Srsf2,
Tmc6, Gaa, Endov, A930037H05Rik, Cbr2, Gm22152, ENSMUSG00000086835, Uts2r, Tbcd, Metrnl, Gm29513, Rab10os, Asxl2, 1110002L01Rik, Laptm4a, Gm38407, E2f6, Rock2, Kcnf1, Klf11, Gm17746, Rnaseh1, Fam110c, Lamb1, Dld,
Bcap29, Gm47948, Gm24922, Lrrn3, Eapp, ENSMUSG00000096349, Snx6, ENSMUSG00000066491, Gm22973, Mia2, Gm48285, Fkbp3, Mis18bp1, Psma3, Arid4a, 3110056K07Rik, Timm9, 2700049A03Rik, 4930404H11Rik, Ppm1a, Wdr89, Rab15, ENSMUSG00000112545, Dcaf5, Erh,
Slc39a9, Zfyve1, Eif2b2, Acyp1, Cipc, Gm8378, Sel1l, Flrt2, Kcnk10, Spata7, Ifi27, ENSMUSG00000113535, Bdkrb2, ENSMUSG00000091887, ENSMUSG00000089517, Ppp2r5c, Gm19605, Klc1, Zfyve21, Xrcc3, E330035G20Rik, Cep170b, Mplkip, Sugct, H2ac13,
H2bc13, H2bc8, Nrsn1, E2f3, Ppp1r3g, Riok1, Cage1, ENSMUSG00000114300, ENSMUSG00000114723, Pak1ip1, A730081D07Rik, 5033430I15Rik, Atxn1, Gm47523, Fam8a1, Zfp169, ENSMUSG00000053181, Bicd2, Iars1, S1pr3, ENSMUSG00000025867, Gm47918, Platr25, Gm47603, Fam240b,
Zfp708, Zfp493, Zfp72, Adgrv1, Gm37054, Gm29540, F2r, Fcho2, Serf1, ENSMUSG00000097022, Ocln, Gm29502, Gm41043, Srek1, Gm47849, Htr1a, 4921509O07Rik, Fgf10, 4833420G17Rik, Fam107a, Gm20241, Ecd, Fam149b, Dusp29, Gm10248,
Gm18276, Hesx1, Mustn1, ENSMUSG00000057606, Ankrd28, Gm23946, Ercc6, Gm30556, Mmrn2, Psmc6, Ktn1, ENSMUSG00000115060, Pip4p1, Slc7a7, Psmb5, ENSMUSG00000040840, Slc7a8, Ppp1r3e, ENSMUSG00000114820, ENSMUSG00000115531, Gm48449, ENSMUSG00000102999, Pdlim2, Rcbtb2, Cpb2,
Olfm4, Lmo7, Mycbp2, Gm37910, Gm20713, Abcc4, Rap2a, Tm9sf2, ENSMUSG00000085615, Skp2, Adamts12, Golph3, 1810049J17Rik, Gm48956, Ank, Stk3, Polr2k, Gm34150, Zfp706, Gm26766, Grhl2, Gm16136, Slc25a32, Dcaf13, Dpys,
Emc2, Gm10373, Has2os, Fer1l6, Gm48947, ENSMUSG00000116289, St3gal1, Naprt, Plec, ENSMUSG00000088128, Exosc4, ENSMUSG00000116413, Pvalb, Sstr3, Maff, Tnrc6b, Gm49512, Rbx1, Nup50, 7530416G11Rik, Mapk12, Ppp6r2, Sco2, Cpt1b, Cntn1,
Prickle1, Scaf11, Slc38a1, Col2a1, Ccnt1, ENSMUSG00000091050, Drc2, Tuba1b, ENSMUSG00000116223, Gm25183, Gm25999, Gm49458, Lima1, Gm49494, Atf1, Slc4a8, Krt80, Gm35853, Prr13, Hoxc9, Hoxc4, Gpr84, Mgrn1, Clec16a, Litaf,
A930007A09Rik, Nde1, Cep20, Cebpd, Spag6l, Lztr1, Abcf3, Gm15760, Ephb3, 2510009E07Rik, Igf2bp2, Gm15651, Gm49516, Lpp, Gm26569, 4632428C04Rik, Lrrc15, Fam43a, Gm49757, Gm49756, ENSMUSG00000116617, Gm46560, Dlg1, Gm15703, Kalrn,
ENSMUSG00000086324, Eaf2, Timmdc1, Gramd1c, Ccdc80, Cd200, Trmt10c, Tbc1d23, Crybg3, Nsun3, Gm49622, Epha3, Robo1, ENSMUSG00000102344, Atp5pf, ENSMUSG00000098604, App, Gm38477, Map3k7cl, Tiam1, Sod1, Dop1b, Brwd1, Igsf5, Gm49948,
C2cd2, Rsph3b, Gm49719, Fndc1, T2, Slc22a2, Pdcd2, Zfp53, Flywch1, Gm16275, Kctd5, Atp6v0c, Uqcc4, Ciao3, Nme4, ENSMUSG00000117007, Rnf8, ENSMUSG00000098374, ENSMUSG00000117376, Tmprss3, Rasal3, Cyp4f41-ps, Zfp472, Zfp952, Ddr1,
Trim26, Gm49872, Slc29a1, Rsph9, Gtpbp2, Slc22a7, Mir6976, Gm24071, Gm17377, Yju2, Gm16712, Mpnd, Mir7b, A230051N06Rik, Safb, Rpl36, Khsrp, Ndc80, Mettl4-ps1, Snord92, Ttc27, Rasgrp3, Cyp1b1, Atl2, Thumpd2,
Ppm1b, 1110020A21Rik, ENSMUSG00000100345, Prkce, Nrxn1, Mettl4, 2700099C18Rik, Zfp438, Ankrd29, Mir1948, Gm50035, Aqp4, A830021F12Rik, Cdh2, Zfp397, Wdr33, Lims2, ENSMUSG00000097413, Sil1, Gm50149, Cystm1, Hbegf, Ndufa2, Ik, Pcdhgc3,
BC037039, Gm50213, Mcc, A930012L18Rik, Lox, Gm50457, Zfp608, Gm4221, Gm19500, Smim3, Myoz3, Pde6a, Csnk1a1, Spire1, Seh1l, Gm26910, Ldlrad4, Tcf4, Me2, Acaa2, ENSMUSG00000088689, Gm23119, Slc14a2, Naa12, Txnl4a,
Kcng2, ENSMUSG00000097181, Gm30288, ENSMUSG00000117888, Gm30889, Gm25005, Tmx3, Ppp6r3, ENSMUSG00000117739, Tcirg1, Aldh3b1, Rce1, Eif1ad, Banf1, Snx32, Tigd3, Dpf2, Gm42067, Arl2, Gpha2, Men1, Stx5a, Tex54, Cntf, Zfp91
